SALL1 (spalt like transcription factor 1)
Homo sapiens, ChEA3 tissue library, cervix

Content: genes co-expressed with the factor in samples of this tissue

Co-expressed genes (300):
CNTN4, RASL12, ZEB1, MAPK10, FMOD, RP11-578F21.10, XPNPEP2, WT1, GPC6, CD248, ANGPTL2, MAP1A, NDN, SLC40A1, CPXM1, MAP6, HSPB6, PDGFRA, FGF7, ZNF454, CXCL12, RNF144A, SERPINF1, PDZRN3, ADAM33,
SYNDIG1, PCDHB5, ZCCHC24, LRFN5, LCNL1, PRRX1, SLC2A10, PLPP4, ABCA8, METTL24, ANKRD35, TRHDE, PCDHGA4, SNX9, C1R, FAM20A, MXRA8, FAM162B, PCDHA7, WNT2, CAPN6, TRPC4, HEPH, C1S, PCDHB3,
FGF10, DCN, CYBRD1, OLFML3, PCDHGA2, RSPO1, MASP1, TMOD1, PCDHA6, CEMIP, DCAF12L2, SMPDL3A, NIPAL2, HFM1, COL24A1, VAT1L, FRZB, ISLR, PCDHA3, COL14A1, GPRASP1, ABCA6, COL1A2, PWWP3B, HOXD13,
ZNF135, ABCA9, PCDHGB4, KDR, ANPEP, PCDHGA3, PCDHGB7, CTSO, AMOT, SERPING1, HOXD12, HPSE2, PAM, CNTNAP3P1, EMILIN1, TBC1D3E, SPHKAP, SNAP91, TMEM132D, SELENOP, HYDIN2, MAGEH1, ADAMTS5, SPON2, MMP2,
LOC100421166, SNCAIP, MAN1A1, MMP16, OLFML2B, PAMR1, MICU3, C1QTNF7, EBF3, CYS1, DCHS1, STON1, RP11-798K23.5, CNRIP1, PTGDR, KLF17P2, TRO, SOBP, HGF, SGCD, PLAAT5, EFEMP2, RFX8, KCND2, RET,
TCEAL2, BACE1, MAF, FAP, ACSS3, WBP1L, FAM131B, NLGN1, ZIM2, BCL2L10, ZNF502, RAB23, TPST1, TMEM204, RBMXP4, POMC, PNMA8B, COLEC12, SHC3, CLMP, RP11-703I16.3, PTGFR, ITM2B, PGM5P4, BRINP1,
C8orf48, LRRC66, EPHB6, NPR2, IL6ST, ST6GALNAC5, LL0XNC01-240C2.1, CLIP3, LUM, GRIA3, MEGF10, PCDHGB2, PCDHB4, UBE2D3P3, FAIM2, PCDHGA12, SSC5D, CLDN23, KANK2, CRHR1, AC026369.1, LRCH2, CTSK, PROS1, CDO1,
SFRP1, GNA14, TWIST1, PDGFRB, WIPI1, H2BW2, PCDHGA11, MAGED4B, C14orf132, S1PR1, GTF2IP4, PTPRD, PENK, GNG8, RBM24, DIRC1, DOK5, GPRASP2, ATP5PBP5, TMEM200C, GOLGA6L5P, TEK, FBLN1, AXIN2, PF4V1,
ZNF521, MTCL3, TCEAL7, PURG, KCNMA1, MAGED4, NFATC4, DIP2C, DIXDC1, RMDN2, PCDHB7, LTBP1, KCNK2, NR2F2, ARMCX3, AKAP19, CDH11, TUBA1A, DEPP1, AEBP1, CLIC4, WWTR1, RAMP1, ZMAT4, GSC,
MFGE8, CCDC71L, TIMP2, XG, FNDC4, C1QTNF5, COL6A3, LOXL1, C11orf87, RAB9B, TBC1D2B, SULF1, RP11-566K19.5, THBS2, PCDHA8, SERP2, CCDC178, TMEM200A, PBXIP1, TMEM100, RND3, GSTA4, SERINC1, TSPYL5, TRPA1,
PLPP1, HOXA13, SLC7A8, CPZ, LTBP2, TMEM150C, VCAN, TSPAN11, RP11-137N23.1, LRRN4CL, COL6A2, BEND6, APBB1, AGTR1, KL, ESR1, HSD17B14, TSPAN9, CALD1, LPAR1, EMILIN2, TMEM35A, PTPN21, IRS1, NEFM,
THY1, USP9YP21, RHOQ, DPP4, APPL2, SGIP1, CCDC80, IL1R1, NRP2, CCDC184, LRRN1, LAYN, CDH13, OSR2, MDK, HHIPL1, GPR88, MAGEL2, GAS2, ADGRL4, GPNMB, SH3PXD2B, TMEM252, PCDHA2, RP5-981L23.2
